# hypermanganesemia with dystonia 1

Organism: Danio rerio
Source: Alliance of Genome Resources disease annotations
Evidence codes: IEA electronic annotation

A hypermanganesemia with dystonia that is characterized by increased serum manganese, motor neurodegeneration with extrapyramidal features, polycythemia, and hepatic dysfunction and has material basis in homozygous mutation in the SLC30A10 gene on chromosome 1q41.

Associated genes (1):
- slc30a10 (solute carrier family 30 member 10): implicated via orthology, IEA based on SLC30A10 (Hsa)

Identifier: DOID:0080536
Synonyms: dystonia-parkinsonism, hypermanganesemia, polycythemia, and chronic liver disease; Hepatic Cirrhosis, Dystonia, Polycythaemia, and Hypermanganesaemia; Hepatic Cirrhosis, Dystonia, Polycythemia, and Hypermanganesemia; HMDPC; HMNDYT1; Hypermanganesemia with Dystonia, Polycythemia and Cirrhosis
Parent terms: is a hypermanganesemia with dystonia; is a liver cirrhosis; is a polycythemia
